meiotic spindle assembly
Drosophila melanogaster, Gene Ontology annotations

The aggregation, arrangement and bonding together of a set of components to form the spindle that contributes to the process of meiosis.

Identifier: GO:0090306
Synonyms: spindle assembly involved in meiosis
Parent terms: is a meiotic spindle organization; is a spindle assembly; part of meiotic chromosome segregation
Child terms with annotated genes: spindle assembly involved in male meiosis (4); spindle assembly involved in female meiosis (15)
Aspect: biological process
Evidence codes: IMP mutant phenotype; NAS non-traceable author statement

Genes annotated directly (7):
- mts (microtubule star): involved in, NAS PMID:34297127; NAS PMID:34929720
- wrd (well-rounded): involved in, NAS PMID:34929720
- mgr (merry-go-round): involved in, IMP PMID:22451918
- Pp2A-29B (Protein phosphatase 2A at 29B): involved in, NAS PMID:34297127; NAS PMID:34929720
- wdb (widerborst): involved in, NAS PMID:34297127
- tws (twins): involved in, NAS PMID:34297127
- ncd (non-claret disjunctional): involved in, IMP PMID:18957509

Complexes and other annotated entities (3):
- WRD-protein phosphatase 2A complex: involved in, NAS PMID:34929720
- WDB-protein phosphatase 2A complex: involved in, NAS PMID:34297127
- TWS-protein phosphatase 2A complex: involved in, NAS PMID:34297127

Further genes annotated to more specific terms (18):
Cks30A, gammaTub37C, Grip128, Grip71, Grip75, Incenp, Klp10A, Klp67A, larp, mud, nod, polo, sau, SRPK, sub, Synd, wac, wisp
